HLA-F
Homo sapiens, miEAA, miRTarBase mature

microRNAs (2):
hsa-miR-324-3p, hsa-miR-93-5p
